# HU-DNA complex

Organism: Pseudomonas aeruginosa PAO1
Source: Gene Ontology annotations
Aspect: cellular component
Evidence codes: IBA biological aspect of ancestor

A protein-DNA complex that consists of HU heterodimers (an alpha and a beta chain) assembled into octamers along DNA. HU binds to double-stranded DNA in a structure- and sequence-specific manner and bends the DNA into a nucleosome-like structure.

Genes annotated directly (3):
- PA5348 (DNA-binding protein): part of, IBA
- PA3940 (DNA binding protein): part of, IBA
- hupB (DNA-binding protein HU): part of, IBA

Identifier: GO:1990178
Parent terms: is a protein-DNA complex; is a DNA bending complex; part of bacterial nucleoid
